Gene list: ERH
Species: Homo sapiens
Database: Harmonizome dataset NURSA Protein-Protein Interactions
Description: enhancer of rudimentary homolog (Drosophila).  (NCBI Entrez Gene Database, 2079)
Link: http://www.ncbi.nlm.nih.gov/gene/2079
Set type: interacting protein
Association: protein-protein associations by co-occurrence of proteins in complexes recovered using IP-MS
Measurement: protein complex by immuno-precipitation followed by mass spectrometry

Genes (8):
MYL12B EXOSC3 H2BC13 NFYA GALNT5 RAB37 CDHR5 BARD1
